Organism: Mus musculus
Source: MSigDB 2026.2.Mm, GO biological process

Members (10):
Apoa5, Apoc1, Apoc2, Apoc3, Apoe, Fabp1, Lpl, Lrpap1, Mttp, Vldlr

Set: GOBP_VERY_LOW_DENSITY_LIPOPROTEIN_PARTICLE_CLEARANCE
very-low-density lipoprotein particle clearance
Exact source: GO:0034447
